Organism: Homo sapiens
Source: Harmonizome dataset PFOCR Pathway Figure Associations 2024
Set type: pathway
Association: protein-pathway associations extracted from figures in published literature
Measurement: association by literature curation

Genes (16):
- HPR (haptoglobin-related protein)
- C3 (complement C3)
- SERPINC1 (serpin family C member 1)
- C4A (complement C4A (Chido/Rodgers blood group))
- HRG (histidine rich glycoprotein)
- C4B (complement C4B (Chido/Rodgers blood group))
- HBD (hemoglobin subunit delta)
- RBP7 (retinol binding protein 7)
- HP (haptoglobin)
- SERPINA3 (serpin family A member 3)
- APOC3 (apolipoprotein C3)
- APCS (amyloid P component, serum)
- ABCA7 (ATP binding cassette subfamily A member 7)
- HBB (hemoglobin subunit beta)
- SERPINA1 (serpin family A member 1)
- GSN (gelsolin)

Gene list: PMC3140475__F5
Proteomic Biomarkers for Acute Interstitial Lung Disease in Gefitinib-Treated Japanese Lung Cancer Patients (Pathway Figure Optical Character Recognition, )
Study: PMC3140475
Link: https://pfocr.wikipathways.org/figures/PMC3140475__F5.html
